GO term: positive regulation of gene expression, epigenetic
Species: Caenorhabditis elegans
Database: Gene Ontology annotations
Description: An epigenetic process that increases gene expression at specific genomic regions through chromatin remodeling either by modifying higher order chromatin fiber structure, nucleosomal histones, or the cytosine DNA demethylation.
Identifier: GO:0141137
Synonyms: activation of gene expression, epigenetic; up regulation of gene expression, epigenetic; up-regulation of gene expression, epigenetic; upregulation of gene expression, epigenetic
Parent terms: is a positive regulation of gene expression; is a epigenetic regulation of gene expression
Child terms with annotated genes: transcription initiation-coupled chromatin remodeling (3)
Aspect: biological process
Evidence codes: IMP mutant phenotype

Genes annotated directly (2):
- tam-1 (RING-type domain-containing protein): involved in, IMP PMID:17618463
- lex-1 (Tat-binding homolog 7): involved in, IMP PMID:17618463

Further genes annotated to more specific terms (1):
- wdr-5.1 (WD repeat-containing protein wdr-5.1)
